GO term: protein localization to heterochromatin
Species: Canis lupus familiaris
Database: Gene Ontology annotations
Description: Any process in which a protein is transported to, or maintained at, a part of a chromosome that is organized into heterochromatin.
Identifier: GO:0097355
Synonyms: protein localisation to heterochromatin
Parent terms: is a protein localization to chromatin
Aspect: biological process
Evidence codes: IBA biological aspect of ancestor; IEA electronic annotation

Genes annotated directly (4):
- CBX5 (chromobox 5): involved in, IEA
- LOC119874747 (periphilin-1-like): involved in, IEA
- PPHLN1 (periphilin 1): involved in, IBA; IEA
- TASOR (transcription activation suppressor): involved in, IBA; IEA
